Jund (jun D proto-oncogene, AP-1 transcription factor subunit) (part 4 of 6)
Mus musculus, UniBind robust binding sites

Method: ChIP-seq peaks with a well-placed motif match, within 1000 bases of a transcription start site; from most of the collection's experiments

Genes with a site, most supported first, continued:
4930425K10Rik, Atp10d, ENSMUSG00000107061, Kdr, ENSMUSG00000072852, Gm43432, Mob1b, ENSMUSG00000060183, Gm2673, Shroom3, Sowahb, Paqr3, Mir5619, Gm43302, Gbp6, Glmn, Rpap2, ENSMUSG00000106028, Fbrsl1, Gm42596, Gm42778, Ccdc121rt3, Coro1c, ENSMUSG00000096243, ENSMUSG00000094377,
4933424N20Rik, Taok3, Rbm19, Ptpn11, Pptc7, Gm15846, Tmed2, Kctd7, Clip2, Baz1b, ENSMUSG00000080473, Rasa4, Pop7, 9130604C24Rik, ENSMUSG00000029720, Ppp1r35, Pilra, Nxpe5, Zfp157, Gpr146, ENSMUSG00000087248, Eif3b, Kpna7, Usp12, ENSMUSG00000104845,
Medag, Fry, Asb4, Coxfa4, Smim30, 1110019D14Rik, Cped1, Wnt16, Zc3hc1, Lrguk, Akr1b1, Gm14547, Kdm7a, Gm49041, Gm29430, Hoxa3, Gm28308, Gm15573, Mturn, Gm28402, Znrf2, Gm24230, Kbtbd2, ENSMUSG00000108080, Rmnd5a,
St3gal5, ENSMUSG00000108371, 0610030E20Rik, Mogs, Spr, Gm44089, Aplf, E230015B07Rik, Kbtbd12, Slc41a3, Gm44123, Nr2c2, ENSMUSG00000097462, Lmod3, Mitf, Gm33201, Brpf1, Gm43935, Gm44331, Gm17482, Gm44079, Tmem40, Mbd4, Gm44076, Or13a1,
Lrtm2, Wnk1, Il17ra, ENSMUSG00000093409, Gm44260, Gm15856, C1ra, Phb2, Emg1, ENSMUSG00000065765, Klrb1c, BC064078, Clec2d, Klre1, Klrd1, Smco3, Bcat1, Lmntd1, Gm17216, ENSMUSG00000108712, Gm24537, Zfp524, Fiz1, Gm44973, Gm20715,
Gm44697, Zfp329, Lig1, Zswim9, Arhgap35, Gm44589, Slc1a5, Ptgir, Eml2, Mir330, Polr1g, Atp1a3, Coq8b, Prx, Paf1, Med29, Gmfg, 2200002D01Rik, Sipa1l3, Psenen, U2af1l4, Gm49396, Usf2, Gm17077, 1600014C10Rik,
Gm33989, Siglecf, Snord35b, Sergef, Tsg101, ENSMUSG00000109203, Htatip2, Ccdc179, Gm32633, Nsmce3, 4833412C05Rik, Gm44738, ENSMUSG00000069196, Gm45206, ENSMUSG00000085080, Ccdc90b, Gm44934, Gm45187, Fam168a, Folr2, Trim68, Mical2, Slc68a2, Cdr2, Sgf29,
2510046G10Rik, Zfp689, B130055M24Rik, Itgam, ENSMUSG00000108596, Rgs10, Dhx32, Rpl21-ps13, Gm16201, Or13a19, Pgghg, Irf7, Tollip, Mob2, Krtap5-4, Tnfrsf26, E230032D23Rik, Ccnd1, Arhgef18, Pnpla6, Gm36956, F10, Kbtbd11, Ckap2, Ank1,
Gm45745, Rab11fip1, Saraf, Tusc3, Tlr3, Gm45542, Fbxo8, Cep44, Hpf1, Gm16178, Isyna1, Gm45546, Dda1, Niban3, Nr3c2, Gm8079, Ndufb7, Adgre5, Gm45778, Cks1brt, Tent4b, Rbl2, Gm15889, Nlrc5, Arl2bp,
Cx3cl1, Polr2c, Katnb1, ENSMUSG00000099465, Tradd, Pdf, Rfwd3, Syce1l, Gm20694, Cmip, Plcg2, Dnaaf1, Hsdl1, Taf5l, 4930567H12Rik, Irf2bp2, Gm10722, Gm10717, Mmp1b, Mmp10, Mmp27, Cfap300, Endod1, 1700012B09Rik, Gm47154,
Zfp846, Raver1, ENSMUSG00000086016, ENSMUSG00000111497, Cdc37, Spc24, Gm48796, ENSMUSG00000111462, Gm47232, Mir7086, Zw10, ENSMUSG00000105991, Ttc12, Cul5, Gm16124, Cib2, Ireb2, Nrg4, Gm37842, Ints14, ENSMUSG00000111092, Oaz2, Zfp609, Ciao2a, Gm18587,
Ccnb2, Rnf111, Nedd4, Leo1, Gm47795, Gm37307, 4930524O08Rik, Mir6386, Wdr82, Rad54l2, Zmynd10, ENSMUSG00000025646, Smarcc1, Scap, Gm43814, Gm47950, Cmtm8, Xylb, 1700020M21Rik, Gm47095, Usp27x, Gm14379, Ftsj1, Rp2, Araf,
C1galt1c1, Zdhhc9, Slc25a14, Plac1, Rbmx, Fmr1, ENSMUSG00000098736, Haus7, Renbp, Dkc1, Cmc4, Tasl, Zfx, Eif2s3x, Pja1, Igbp1, Pdzd11, Kif4, ENSMUSG00000085314, Gm14902, Nap1l2, ENSMUSG00000098262, ENSMUSG00000099287, Cysltr1, Tasl2,
Srpx2, Btk, Tceal9, Atg4a, Gm8199, Sat1, ENSMUSG00000081222, Bmx, Rab9, Gm15232, Eif2s3y, Mrpl15, Rgs20, Arfgef1, Paqr8, 6720483E21Rik, Plekhb2, Uggt1, Cnnm3, ENSMUSG00000102985, Il1rl2, Tex30, Gm38211, Slc39a10, Gm17767,
Gm29453, Gm37242, ENSMUSG00000061863, Gm8292, Plcl1, Maip1, Tyw5, Wdr12, Ctla4, ENSMUSG00000089546, Pard3b, Snora41, Gm26457, ENSMUSG00000098850, ENSMUSG00000105060, Lancl1, Fn1, Smarcal1, Acsl3, Utp14b, Mff, ENSMUSG00000097564, Gm29519, Gm28884, Gpr55,
Ugt1a10, Gm15370, Gm38130, Ube2f, Gm19085, Pask, Ppp1r7, ENSMUSG00000089169, 1810006J02Rik, Pign, Gm37779, Serpinb7, Gm38212, Actr3, Rab29, Gm29105, ENSMUSG00000102277, Gm26930, ENSMUSG00000088564, Cdc73, Rnf2, Abl2, Mir199a-2, Dnm3os, ENSMUSG00000092188,
Gm32569, Adcy10, Mpzl1, Fcer1g, Adamts4, Ppox, Cd48, ENSMUSG00000103083, ENSMUSG00000059058, Ncstn, Copa, Pex19, Ifi206, ENSMUSG00000055676, Parp1, ENSMUSG00000089429, Gm5533, Gm37223, Hlx, Gm26169, 1700023G09Rik, Smyd2, Nenf, ENSMUSG00000100872, Hsd11b1,
Cd46, Ipcef1, Gm26674, Gm48743, ENSMUSG00000112146, Ifngr1, Vnn3, Akap7, Nt5dc1, Slc60a2a, Rpf2, Gtf3c6, ENSMUSG00000065870, Snord3a, Smpd2, Ppil6, Sec63, ENSMUSG00000111293, 1700027J07Rik, Prep, ENSMUSG00000055958, ENSMUSG00000091184, Vsir, ENSMUSG00000112592, Prf1,
Gm48074, Lrrc20, D830039M14Rik, ENSMUSG00000088674, Mypn, Egr2, Rab36, Gstt3, Gm20441, Adarb1, Pttg1ip, Gatd3a, ENSMUSG00000084496, ENSMUSG00000055704, ENSMUSG00000089228, ENSMUSG00000104429, Gng7, Map2k2, Tektip1, AU041133, Uqcc6, Chst11, Fhl4, Tmem263, 1810014B01Rik,
Amdhd1, Usp44, Gm33543, ENSMUSG00000112354, Gm48884, Csrp2, ENSMUSG00000088553, Bbs10, Gm28592, Rab3ip, ENSMUSG00000112627, Frs2, Lyz1, Cpsf6, ENSMUSG00000112029, Dyrk2, Helb, Irak3, Hmga2, Sros1, Mir8104, Gm36208, Gm47862, Avil, Os9,
Dtx3, Rdh1, Rdh16f1, Atp5f1b, Snord59a, ENSMUSG00000111947, Zc3h10, Rps26, Suox, ENSMUSG00000087111, Gm11944, ENSMUSG00000084211, Gck, Zmiz2, Gm24000, Tns3, Ppp3r1, Gm12053, Fam161a, Xpo1, Chac2, Bod1, Rhbdf1, Hbq1a, Npm1,
Gm12153, ENSMUSG00000092889, Cyfip2, Trim7, Mgat4b, Zfp354c, ENSMUSG00000082380, Pdlim4, ENSMUSG00000086039, Atox1, H2bc27, Trim11, 2310058D17Rik, ENSMUSG00000108457, Ulk2, Zbtb4, Chrnb1, Spem3, 2810408A11Rik, Neurl4, Asgr2, Gm12311, Rpl23a-ps2, P2rx1, Tax1bp3,
Emc6, Scarf1, Utp6, Rhot1, C030013C21Rik, Slfn8, Ccl5, Wfdc18, Synrg, Brip1os, Gm26439, Cltc, Trim37, Gm11491, ENSMUSG00000098943, ENSMUSG00000105025, Mks1, Gm22534, Luc7l3, Abcc3, Dlx4, Hoxb4, Pnpo, Tbx21, Gm11572,
Kpnb1, Socs7, B230217C12Rik, Cacnb1, Gm11629, Fbxl20, Wipf2, Gm11939, Jup, Odad4, Kcnh4, Mir6928, Coasy, Vat1, Tmem106a, Rdm1, Cyb561, Gm9910, Strada, Smarcd2, Tex2, Gm11706, ENSMUSG00000086733, Cog1, Cd300e,
Kctd2, Atp5pd, Tsen54, Caskin2, Smim5, Exoc7, Pgs1, 0610009L18Rik, Alyref, Anapc11, Dcxr, Pum2, Rad51ap2, Gm36372, Ywhaq, Gm4419, ENSMUSG00000092653, Gm48237, G2e3, Egln3, Snx6, Nkx2-9, Fkbp3, Fancm, Gm47870,
Mgat2, Rpl36al, 9330151L19Rik, Gm49383, ENSMUSG00000113302, Frmd6, ENSMUSG00000113900, Mnat1, Plekhg3, 9430078K24Rik, Zfyve1, Papln, Aldh6a1, Lin52, Gm48709, Tgfb3, Gm48008, Gpr65, Zfyve21, Xrcc3, A530016L24Rik, Ighv1-5, ENSMUSG00000098357, ENSMUSG00000102535, Ighv1-42,
ENSMUSG00000104452, Ighv1-63, ENSMUSG00000106601, Ighv1-77, Akr1c14, Akr1c13, Klf6, Gm48888, Lyst, B230303A05Rik, Zkscan8, ENSMUSG00000105238, H2ac15, H2bc15, ENSMUSG00000105580, Hfe, Gm11338, H2bc3, H2ac5-ps, Prl3a1, Prl6a1, Exoc2, Gm22330, ENSMUSG00000085620, Serpinb9b,
Serpinb9d, Psmg4, Gm48056, Mak, Gm48570, Dek, ENSMUSG00000095214, ENSMUSG00000113399, Pdlim7, Tmed9, Fbxl21, Spata31d1e, Dapk1, ENSMUSG00000114663, Slc35d2, Gm47123, Gm49230, ENSMUSG00000044081, Krabd5, 4930525G20Rik, D030007L05Rik, Slc12a7, ENSMUSG00000112964, Cox7c, ENSMUSG00000089940,
Tmem167, Xrcc4, ENSMUSG00000093106, Ap3b1, Gm9776, F2rl2, Polk, Cert1, Gm29501, Fcho2, Gm18134, Naip2, Trappc13, Trim23, Shld3, Gm48684, Tcstv4, Kctd6, Gm48321, Anxa11, Pde12, ENSMUSG00000096052, Mir7672, Il17rb, Gm49252,
Tmem273, Wapl, ENSMUSG00000115007, Gm48949, Dlgap5, 4930538L07Rik, 4930447J18Rik, Gm37194, Klhl33, Trav10, Trav14-3, Traj39, Slc7a7, Acin1, 1700123O20Rik, ENSMUSG00000072492, Zfhx2, Nfatc4, Lats2, Gm49361, Phf11a, 1700109G14Rik, Gm5802, ENSMUSG00000114571, Mtmr9,
Zfp395, Adra1a, ENSMUSG00000080432, Gm47010, Pdlim2, Gm49165, Siah3, Kctd4, Gm9395, Tm9sf2, ENSMUSG00000085615, Pcca, Gm49093, ENSMUSG00000114998, Il7r, Gm6330, Cthrc1, Ccn3, Gm9920, Gm49212, 9130401M01Rik, Fbxo32, Gm15943, Gm7708, Ago2,
ENSMUSG00000115693, Them6, Ly6e, Top1mt, Naprt, Sack1h, Hgh1, Gm49410, Rac2, Sh3bp1, Gm49510, Lgals1, Gm17597, Parvb, Parvg, Phf21b, Atxn10, 1810021B22Rik, Mir6958, Gxylt1, Yaf2, Pus7l, Irak4, 4833422M21Rik, Scaf11,
Rapgef3os1, Pfkm, Senp1, ENSMUSG00000097150, Racgap1, Gm27209, Eif4b, Tns2, Aaas, Gm36246, ENSMUSG00000005983, Ift38, ENSMUSG00000103481, Mgrn1, Pkp2, Scarf2, Hira, Mrpl40, Klhl24, Yeats2, Abcc5, ENSMUSG00000088049, Gm49607, Il1rap, Opa1,
Gm25375, Snx4, Kalrn, Gm23518, Gm49728, B4galt4, Gm15712, Ccdc80, Btla, Cblb, Trmt10c, Riox2, Gm49680, Gm15965, Gm7860, Smim11, 1700029J03Rik, Setd4, Mir6964, B230307C23Rik, ENSMUSG00000097874, Rsph3b, Gm49719, ENSMUSG00000023809, Cep43,
ENSMUSG00000099384, Mas1, Flywch1, Gm16275, ENSMUSG00000095396, Ift140, Cramp1, Ube2i, Chtf18, Rpusd1, Rab11fip3, Syngap1, Gm49741, Gm50019, Pknox1, ENSMUSG00000084600, Zfp811, Gm26693, Zfp763, Zfp563, Angptl4, Kank3, Cd320, Tapbp, Gm19412,
Rgl2, Ring1, Mir219a-1, Gm26940, Mir219c, Gm20427, Tap1, Psmb9, H2-Eb2, Gm20460, Ddah2, Ly6g6c, Cchcr1, Tcf19, ENSMUSG00000093921, Nrm, H2-T23, ENSMUSG00000073405, BC023719, H2-M3, Or14q1-ps1, Mrps18a, Mdfi, Foxp4, Gm49947,
Trem1, Tbc1d5, Adgre4, Plin5, Fbxl17, Fer, Dreh, Twsg1, Themis3, Zbtb14, ENSMUSG00000117069, Ndc80, Mettl4-ps1, Dpy30, Gpatch11, Gm49869, Atl2, Map4k3, ENSMUSG00000054957, Prkce, Epcam, Zeb1, ENSMUSG00000103138, ENSMUSG00000117641, Gm29199,
Ss18, Rmp24, Sft2d3, Etf1, Spata24, Gm50318, ENSMUSG00000091842, Gm50199, Ythdc2, Commd10, ENSMUSG00000117588, 1700044K03Rik, Dmxl1, ENSMUSG00000086607, Ndst1, Arsi, Csf1r, Ppargc1b, Pcyox1l, Sh3tc2, Napg, Cidea, B430212C06Rik, Lipg, Pstpip2,
Slc14a1, Gm50347, ENSMUSG00000109923, Tesmin, Aldh3b1, Cdk2ap2, Tbc1d10c, Ppp1ca, Gm50251, Gm50230, 2010003K11Rik, Mrpl11, Slc29a2, Tmem151a, Klc2, ENSMUSG00000117710, Eif1ad, Banf1, Ovol1, ENSMUSG00000117861, ENSMUSG00000098543, Gm50198, Otub1, ENSMUSG00000099923, Snora57,
1810009A15Rik, Mir5136, Gm49416, Ahnak, Gm50324, Cpsf7, Ms4a20, Ms4a4b, ENSMUSG00000099757, Glyat, Plpp6, Spata6l, Insl6, Pdcd1lg2, Sgms1os1, Ifit1bl1, ENSMUSG00000098742, ENSMUSG00000087579, Fra10ac1, Pdlim1, Zfp518a, Mir8092, Gm50323, Scd1, Fbxw4,
Pprc1, Elovl3, Gm50339, Gm16298, Gpam, ENSMUSG00000118099, 4930449E18Rik, Sephs1, Camk1d, Gm28641, Itih2, ENSMUSG00000104106, Mir7655, Gm13346, Gtf3c5, Tbc1d13, Dolpp1, Crat, Abl1, Eeig1, St6galnac6, Fpgs, ENSMUSG00000086904, Gm43761, ENSMUSG00000082508,
Lypd6, Pkp4, Ttc21b, Dync1i2, Map3k20, Nfe2l2, E030042O20Rik, Med19, Tmx2, Gm28635, Aplnr, Or4c123, Mdk, ENSMUSG00000087018, ENSMUSG00000075020, Gm10801, Gm10800, ENSMUSG00000085110, Platr14, Lgr4, Nutm1, ENSMUSG00000087910, ENSMUSG00000093368, Disp2, Nusap1,
Oip5, Gm22953, Ctdspl2, Mageb3, Sord, Gm14086, Spata5l1, Sqor, Slc24a5, Myef2, Sppl2a, Gm52974, Zfp661, Mrps5, Mtln, Bub1, Acoxl, Gm14010, Polr1b, Gm25703, Mrps26, 4930473A02Rik, Slc4a11, Dnaaf9, Crnkl1,
Cfap61, Nxt1, Scrt2, 1700030C14Rik, ENSMUSG00000093306, Tpx2, ENSMUSG00000082283, ENSMUSG00000083732, Gm14215, Eif2s2, 2310005A03Rik, Cpne1, Rbm12, Gm28036, Sla2, Rpn2, Mroh8, Dhx35, Top1, ENSMUSG00000053353, Tomm34, Dnttip1, Wfdc3, Pltp, 1700025C18Rik,
ENSMUSG00000085274, ENSMUSG00000085914, Gm20431, Peds1, Nfatc2, AY702102, Gm14325, Gm14326, Gmeb2, Gm17308, Pex2, Gm16685, E2f5, Hps3, Gm37136, Tnik, Zmat3, Ttc14, Mccc1, Mccc1os, Zfp267, Anxa5, 1810062G17Rik, Mir7009, Gm38357,
Mme, Fnip2, Btf3-ps12, Arhgef11, ENSMUSG00000093230, Gpatch4, Mir7011, ENSMUSG00000093390, Slc50a1, Pbxip1, S100a2, S100a5, Mrpl9, Oaz3, Tuft1, ENSMUSG00000085250, Mir8099-1, Gabpb2, Prpf3, Gm26594, Sf3b4, ENSMUSG00000097204, ENSMUSG00000105610, Rbm8a, 6330549D23Rik,
Ankrd35, Gm42819, Wars2, Gm18982, Tent5c, Gm43260, Slc6a17, Gstm2, Amigo1, Sypl2, ENSMUSG00000105961, Sort1, Gm43435, Clcc1, ENSMUSG00000105371, ENSMUSG00000057359, Mir760, ENSMUSG00000105057, Bcar3, Gm16958, Tet2, Pdlim5, Clca4b, Ifi44l, ENSMUSG00000084343,
Pigk, ENSMUSG00000085558, Runx1t1, Tmem64, Usp45, Faxc, Rragd, Fancg, Stoml2, Tbc1d2, Ctnnal1, Ptgr1, Gm12529, Tnfsf15, Cdk5rap2, Psip1, Plin2, Gm12708, Patj, Gm12851, Gm12705, Gm24468, E130102H24Rik, Mier1, ENSMUSG00000082768,
Ttc4, Mir761, Cdkn2c, Faah, Nasp, Ccdc163, Mmachc, Hectd3, Rnf220, Ipo13, Cdc20, Gm12862, Exo5, Mnmip1, Tlr12, Azin2, Zcchc17, Snrnp40, Taf12, Xkr8, ENSMUSG00000081647, Pigv, Sh3bgrl3, Paqr7, Srsf10,
Gale, Eloa, ENSMUSG00000059291, E2f2, Zfp46, C1qc, ENSMUSG00000092909, ENSMUSG00000093180, Pramel12, ENSMUSG00000028590, Gm13206, Cenps, Gm16188, Eno1, Gm23405, Nphp4, Prkcz, Slc35e2, Dvl1, Lrrd1, Akap9, Abcb1a, Tmem243, Gm18830, Gsap,
Pus7, Prkag2, ENSMUSG00000106229, Tmem214, Khk, Ppm1g, Mir3473e, Gm43312, Gm43850, Poln, Haus3, Add1, Gm25767, Wfs1, Bod1l, Fbxl5, Gm43182, ENSMUSG00000105459, ENSMUSG00000088646, Gm42635, Arap2, Gm3716, Klhl5, Gm43792, Limch1,
ENSMUSG00000085363, Gnpda2, Gm42572, Gm42732, Cwh43, Dcun1d4, Gm18593, Spmap2l, Gm9958, Cxcl1, Areg, Uso1, Naaa, Ccng2, Gm43147, Sec31a, Mrps18c, Helq, Gm43511, Ptpn13, 1700016H13Rik, Hsd17b11, Lrrc8c, Zfp326, Gm22557,
ENSMUSG00000072769, Crlf2, Gm15446, Pole, Gm43676, Grk3, Myo1h, Srsf9, Sirt4, ENSMUSG00000086047, Gm43637, Gm37028, Gm15547, ENSMUSG00000105875, Gm42838, Bri3bp, Gm43187, Cldn4, Pom121, Trip6, Slc12a9, Mospd3, ENSMUSG00000105408, Pilrb2, Gm43495,
Gpc2, Stag3, Gm43720, Gm38232, Get4, Gm43195, Radil, Fbxl18, Fscn1, Zfp316, Fam220a, Smim10l3, Smurf1, ENSMUSG00000107098, 2210417A02Rik, Hsph1, 4930500F04Rik, Gm43597, Pon3, Ica1, Phf14, Gcc1, Snd1, Tnpo3, Rncr4,
Mir29a, ENSMUSG00000104030, Gm13852, Trim24, Trbv12-1, Trbv15, Gimap8, Gimap6, Aoc1, ENSMUSG00000107943, Ccdc126, Pals2, Skap2, Gm44077, ENSMUSG00000098536, Mad2l1, Krcc1, Mrpl35, Mrpl19, Hk2, Cd207, Dusp11, 4930553P18Rik, Gm44941, ENSMUSG00000101655,
Gm45140, Gm44187, Sec61a1, Gm44207, 4930590J08Rik, Prickle2, AY512915, Gm44065, Frmd4b, Prok2, Gm26748, Gm18422, Gm43953, Gm44439, Gm22591, Jagn1, Gm43963, Gm15083, Rassf4, Rasgef1a, Fbxl14, Atp6v1e1, Clstn3, Akap3, Rad51ap1,
Parp11, ENSMUSG00000056771, Tead4, Fkbp4, Gm10069, Clec2i, Hebp1, Gm22792, ENSMUSG00000087277, Gm15499, Sspn, Ccdc91, ENSMUSG00000072660, Sinhcaf, Gm29708, Tfpt, Prpf31, Ppp6r1, Gm44878, Gm16306, Smim17, Ube2m, ENSMUSG00000087915, Zfp541, Gm45508,
Gm45510, Six5, Ercc2, Gm23099, Nkpd1, Zfp109, Pafah1b3, Bckdha, Exosc5, Tgfb1, Numbl, Psmd8, Zfp383, Gm44662, Hpn, Gramd1a, Garre1, Pepd, AW146154, Gm20449, Zfp976, Zfp175, Gm44818, Josd2, Irf3,
Gm45713, Flt3l, Cd37, Nucb1, Atp10a, Gm44937, Ube3a, Chsy1, Adamts17, Gm7580, ENSMUSG00000087896, Mfge8, Gm45203, Whamm, Homer2, 3110040N11Rik, Gm45016, Gm44917, Tmc3, Gm22177, Gm44860, Ccdc89, Gdpd5, Neu3, ENSMUSG00000109002,
Ucp2, Gm3200, P2ry2, Mir139, Gm45319, Il18bp, Or52i2, Or2ag2b, ENSMUSG00000109861, Lmo1, Snora3, Akip1, Sbf2, Zbed5-ps, Copb1, ENSMUSG00000084492, Rps15a, Gm23229, Syt17, Mettl9, ENSMUSG00000053081, Usp31, Dctn5, Palb2, Lcmt1,
3100003L05Rik, Itgal, Ctf2, Prss36, Fus, ENSMUSG00000108614, Pwwp2b, Ifitm2, Gm45717, Mir210, Slc25a22, Pnpla2, Slc67a1, Fadd, Gm44930, Lig4, 4833411C07Rik, ENSMUSG00000109291, Gm45042, ENSMUSG00000110245, Rab20, Arhgef7, 4931415C17Rik, Lamp1, Gm16350,
Mcph1, Smim19, Slc20a2, Ap3m2, ENSMUSG00000054822, ENSMUSG00000110127, Zfp703, Gm45267, Pofut3, Wrn, Eri1, Cdkn2aip, Spcs3, ENSMUSG00000110289, Gm16179, Klhl2, Gm19170, Zfp781a, Homer3, Il12rb1, Rpl18a, Zfp709, Zfp961, Nwd1, Large1,
Gm45714, Inpp4b, Scoc, Il27ra, Farsa, Zfp791, Gm45504, ENSMUSG00000109669, ENSMUSG00000097194, Elmo3, Tppp3, Ctcf, Slc7a6os, Prmt7, Vac14, Cog4, Sf3b3, Ddx19b, Exosc6, Pdpr, ENSMUSG00000084808, ENSMUSG00000090217, Gm23677, Meak7, Piezo1,
Mc1r, Ccsap, Arv1, Map10, Ntpcr, Gm32856, Gm10720, Gm10719, Mir101c, Gm47741, Mmp1a, Maml2, Cep295, ENSMUSG00000110915, Bbs9, Gm25861, Aplp2, Prdm10, 4930517E14Rik, Ets1, Tmem218, Or8g36, Gm16096, Sc5d, D630033O11Rik,
C2cd2l, Gm24166, Il10ra, Pts, Gm47077, Btg4, Fdx1, Isl2, Gm17226, Gm36940, Cimap1c, Sema7a, Pml, Cd276, ENSMUSG00000111180, Aagab, Iqch, ENSMUSG00000095892, Lactb, Gm47047, Rora, ENSMUSG00000086399, Gm28731, Gm44503, Dnaaf4,
Gnb5, ENSMUSG00000065037, C920006O11Rik, ENSMUSG00000087052, Phip, Gm39384, Cep162, ENSMUSG00000101615, Gm7364, Uba5, Acad11, Atp2c1, Rbm15b, Hemk1, ENSMUSG00000102300, Rbm6, Gm20661, Rnf123, Dag1, Gm37401, Tmie, Ccrl2, Gm31410, Ctdspl, Gm2415,
Gm16295, Acvr2b, Cx3cr1, ENSMUSG00000111792, Gm47092, Ppp1r3f, Dynlt3, 1810030O07Rik, Lamp2, Stag2, Gpr119, ENSMUSG00000058932, ENSMUSG00000105367, ENSMUSG00000085284, Cd99l2, Gm8522, Gm14860, ENSMUSG00000081004, Atrx, Chm, Cstf2, Nox1, Trmt2b, Armcx1, Nbdy,
ENSMUSG00000109128, Gemin8, Tlr8, Snord87, ENSMUSG00000088153, Cpa6, Tram1, Tmem70, Mir206, Lincmd1, Il17a, Il17f, Gm23792, Lman2l, Gm33533, Gm38115, Mgat4a, Gm26805, Nck2, Gm3489, Akap19, Mir7681, Ankrd44, Mars2, 1700066M21Rik,
4930558J18Rik, Gm29596, Gm11576, Nrp2, Gm28981, Catip, Ttll4, Ankzf1, Atg9a, Obsl1, ENSMUSG00000104497, Gm37645, Gm28942, A630001G21Rik, Itm2c, Neu2, Dgkd, Hes6, Ing5, Gin1, Gm7967, Relch, ENSMUSG00000054006, Gm28189, Ptpn4,
ENSMUSG00000088779, F730311O21Rik, Gm1627, Rabif, ENSMUSG00000077846, Ascl5, Camsap2, Gm34816, Colgalt2, Cop1, Cacybp, 4933417C20Rik, Pigc, Gm38304, Mettl13, Kifap3, Sele, Gm20743, Sft2d2, Gpr161, Pou2f1, Gm26665, ENSMUSG00000091393, Ddr2, Klhdc9,
ENSMUSG00000091993, Gm37010, Slamf1, Pigm, Ifi213, Gm7871, Rgs7, Cep170, Tfb2m, Cnst, Gm38293, Pycr2, ENSMUSG00000088562, Gm37134, Slc30a1, Cd34, A330023F24Rik, Mir29b-2, Plekhg1, Rgs17, Lats1, Gm30906, ENSMUSG00000111165, 4930598N05Rik, Gm48324,
Gm15568, Adgrg6, ENSMUSG00000111888, Il20ra, ENSMUSG00000110958, ENSMUSG00000111447, Gm26581, Gm10825, Mir7663, Enpp1, Echdc1, ENSMUSG00000110830, Rwdd1, ENSMUSG00000046463, Gm31992, ENSMUSG00000090708, Gm15198, Crybg1, Gm47388, Gm35430, Fam184a, LOC100504180, Septin10, Sowahc, ENSMUSG00000077090,
Slc29a3, Hk1, Hk1os, Reep3, Ipmk, Gm5134, Lss, Pcbp3, Palm, Med16, ENSMUSG00000095023, Efna2, Sf3a2, Plekhj1, Thop1, Zfp873, Gm25657, Polr3b, ENSMUSG00000097309, Mterf2, ENSMUSG00000112326, Gm19989, Gnptab, Gm47591, Cdk17,
Gm33377, Pawr, Ifng, Gm49751, Grip1, Llph, Usp15, ENSMUSG00000099088, Gm4129, Tafa2, Nab2, Apon, Cnpy2, Bloc1s1, Itga7, Tespa1, ENSMUSG00000084310, Tbc1d10a, Ascc2, Gm25142, Znrf3, Dbnl, ENSMUSG00000084231, Cnrip1, Gm12036,
Commd1, Commd1b, Rps27a, Clhc1, Ranbp17, Spdl1, Mir146, Il12b, Rnf145, Adam19, Nipal4, Cdk2ap1rt, Flt4, Rnf130, Gm12200, Il4, Slc22a21, Gm24198, Rasd1, Map2k3, ENSMUSG00000080912, Aldh3a1, Ncor1, ENSMUSG00000086677, Hs3st3a1,
Aurkb, Vamp2, 9130213A22Rik, Cyb5d1, Naa38, Atp1b2, Acap1, Mgl2, Camta2, Aipl1, Pimreg, Gm45027, Git1, Trp53i13, Rab11fip4os2, Gm11423, Nle1, Mmp28, Gm11429, Mir21a, ENSMUSG00000096205, ENSMUSG00000098925, ENSMUSG00000105115, Dynll2, Gm15892,
Vezf1, B230206L02Rik, Ankrd40cl, Cacna1g, Eme1, Cbx1, Mrpl10, Lrrc46, Tbkbp1, Stac2, Smarce1, Kat2a, Retreg3, Tubg1, Eftud2, Dnaaf19, Nmt1, Lyzl6, Wnt9b, Ace, Dcaf7, Prr29, Bptf, Helz, ENSMUSG00000059706,
Kcnj2, Sstr2, Mtnap1, Ttyh2, Gprc5c, Fads6, Jpt1, Sumo2, Trim47, Srp68, Snhg16, Snord1c, Rnf213, ENSMUSG00000085636, Slc38a10, Myadml2, Myadml2os, Cybc1, Asxl2, 1110002L01Rik, Gm48001, Rhob, Rpl21-ps2, Lpin1, Iah1,
Grhl1, Mir6937, Gm48100, Lamb1, Gm29541, Slc26a4, ENSMUSG00000079143, Eapp, Baz1a, Gm20403, Gm24296, Ppp2r3c, Brms1l, Pax9, Sav1, Gm48747, Gm48847, Gm47556, D830013O20Rik, Mir5135, Max, ENSMUSG00000112150, Exd2, Numb, ENSMUSG00000091942,
Tmed8, Samd15, Sptlc2, Gm18619, Zc3h14, ENSMUSG00000113102, 1700064M15Rik, Gm48382, Gm48771, Lgmn, Itpk1, ENSMUSG00000093356, Serpina3f, Bdkrb2, Bdkrb1, Evl, Gm22205, Mok, 4921507G05Rik, Gm15995, Pacs2, Crip1, Ighv8-7, ENSMUSG00000102313, ENSMUSG00000102332,
Ighv8-15, ENSMUSG00000114030, Macc1, Gm48374, ENSMUSG00000113290, Gm48778, ENSMUSG00000082396, H4c11, Gm11290, Gm48356, H3c8, ENSMUSG00000105109, H2bc4, H2ac6, ENSMUSG00000104997, ENSMUSG00000106595, Trim38, Gmnn, D130043K22Rik, Gm23206, Wrnip1, ENSMUSG00000113726, Gm11384, Prpf4b, ENSMUSG00000113170,
Cdyl, Fars2, Lyrm4, Txndc5, Gm47061, Gm47523, Gm48325, ENSMUSG00000114681, Fam120a, Spin1, ENSMUSG00000113737, Prelid1, ENSMUSG00000114526, Gm46419, Gm47587, Gm47417, Cdk20, ENSMUSG00000113696, Zfp459, Srd5a1, Nsun2, ENSMUSG00000113790, Lrrc14b, Gm47467, ENSMUSG00000086743,
Arrdc3, Polr3g, Mblac2, LOC118568041, Rasa1, Vcan, ENSMUSG00000114055, Hexb, Gm48881, Mccc2, Gtf2h2, Rad17, ENSMUSG00000078941, Pik3r1, Gm19108, Gm24527, ENSMUSG00000093334, Elovl7, Ccno, Nnt, ENSMUSG00000116207, Tmem267, 3110070M22Rik, Thoc7, Gm48163,
Thrb, ENSMUSG00000099966, Gm23502, Vdac2, Gm56724, Rps24, Gm47907, Gm32307, Gm48004, Chdh, Mustn1, Nisch, Eaf1, Mettl6, Gm49030, ENSMUSG00000115354, Styx, Atg14, Ear14, Chd8, Gm8894, Ebpl, Xkr6, Stmn4, Tnfrsf10b,
Gm49164, Lrrc63, Slc25a30, Dgkh, Pcdh9, Bora, Mzt1, Gm41231, Fbxl3, Gm31072, 1700100I10Rik, Gm22379, ENSMUSG00000102112, Clybl, Card6, Rpl37, Ptger4, ENSMUSG00000115116, Dab2, Nadk2, Gm41277, ENSMUSG00000068964, Vps13b, ENSMUSG00000115829, Gm45924,
Angpt1, Samd12, Derl1, Atad2, Ccn4, Ndrg1, Eef1d, Scrib, Parp10, Grina, Apol6, Pvalb, Cdc42ep1, Gm49406, L3mbtl2, Mir33, Septin3, A4galt, ENSMUSG00000075511, Mcat, Trabd, Mapk11, Sbf1, Slc2a13, Tmem117,
Slc48a1, Smarcd1, Acvrl1, Gm49499, ENSMUSG00000106412, Myg1, Sp1, Zfp174, Gm9961, Ntan1, ENSMUSG00000099314, Gm6440, Ccdc116, Ydjc, ENSMUSG00000116936, Klhl22, Septin5, Gm49597, Gm15651, Dgkg, Fetub, BC106179, Pigx, Cep19, Ccdc14,
Parp9, Gramd1c, Spice1, Alcam, ENSMUSG00000116919, Senp7, Abi3bp, Ftdc1, Arl13b, Pros1, ENSMUSG00000084746, Gm32865, Hemk2, Gm22808, Scaf4, Atp5po, ENSMUSG00000087190, Pigp, Gm6599, ENSMUSG00000085329, Gm34035, Zdhhc14, Mir692-1, ENSMUSG00000099735, T2,
Qki, ENSMUSG00000089525, Gm49959, ENSMUSG00000117061, Fpr1, Zfp943, Zfp942, Pkmyt1, Tedc2, Mlst8, Tsc2, Nthl1, Mettl26, Pigq, Capn15, Gm50274, Ggnbp1, Uqcc2, Gm26724, BC004004, Rnf8, ENSMUSG00000098374, ENSMUSG00000117376, Rsph1, Rps18,
Vps52, ENSMUSG00000092512, AA388235, H2-Eb1, C2, 1110038B12Rik, Gm25744, Vars1, H2-Q10, Vars2, Atat1, H2-T13, Rpp21, Spats1, F630040K05Rik, Abcc10, Dnph1, Ubr2, Gm20517, Bysl, Med20, Fut4-ps1, Rfx2, Mllt1, Pja2,
Man2a1, Txndc2, Gm25406, Gm49881, Cyp1b1, Cul2, Mir1893, Gm28529, Gm50080, E430002N23Rik, ENSMUSG00000114511, Gm25396, Proc, ENSMUSG00000089529, Camk4, ENSMUSG00000097710, Pkd2l2, Kdm3b, ENSMUSG00000080529, Wdr55, Gm15336, Prelid2, Sh3rf2, Tcerg1, Tmed7,
Eif1a, 9130209A04Rik, Snx2, Gramd2b, Marchf3, C330018D20Rik, Iigp1, Afg3l2, Ptpn2, Mex3c, Smad7, Hdhd2, Katnal2, Zfp236, Tshz1, ENSMUSG00000089744, Gm48683, Pitpnm1, Sart1, ENSMUSG00000117959, Mus81, Kcnk7, Frmd8, Tigd3, Gm17227,
Spindoc, Zfta, Atl3, Gm25894, Pepf, Prpf19, Gm50276, Cemip2, Fxn, Il33, Asah2, ENSMUSG00000080678, Gm50239, Ifit1, Ifit1bl2, Tnks2, Frat1, Avpi1, Gm50194, Ndufb8, ENSMUSG00000100417, Fbxl15, 2310034G01Rik, Trim8, Tcf7l2,
Casp7, Eno4, Prdx3, Acbd7, Gm13183, Taf3, ENSMUSG00000103570, Gm37730, Il2ra, Gm38257, Skida1, Spopl, Arrdc1, Nelfb, ENSMUSG00000083043, Camsap1, Ubac1, Dnlz, Egfl7, Gm20532, Snora43, Surf6, Gm23969, Vav2, Brd3os,
Brd3, Tsc1, ENSMUSG00000048316, Tor1a, Gm13427, LOC139307843, Qrfp, Dpm2, St6galnac4, Niban2, Gm13523, Gm13537, Gapvd1, Ptgs1, Psmb7, ENSMUSG00000085201, Rpl35, Kynu, Arhgap15, Mir5129, Arl5a, A430018G15Rik, Gpd2, ENSMUSG00000054181, ENSMUSG00000053472,
Gm38236, Erich2, Erich2os, Gm13632, Slc25a12, ENSMUSG00000084794, Rps13-ps8, Sp3os, Sp3, ENSMUSG00000086546, Gpr155, ENSMUSG00000087176, Chrna1os, Atp5mc3, Hoxd1, Ift70b, Ift70a1, Cwc22, Nckap1, Selenoh, Zdhhc5, Ambra1, Gm10804, ENSMUSG00000083306, ENSMUSG00000077705,
Gm13973, 4930412B13Rik, Gm36979, Capn3, ENSMUSG00000105465, ENSMUSG00000081967, ENSMUSG00000093203, Zc3h8, Snrpb, Gm14282, Prnd, ENSMUSG00000085640, Gm14062, Tasp1, ENSMUSG00000086450, Kif16b, Pcsk2, Pcsk2os1, Gm5535, ENSMUSG00000083014, Acss1, E130215H24Rik, Sox12, Hck, Zfp341,
ENSMUSG00000097602, Rpl5-ps2, Trpc4ap, Uqcc1, Spag4, Nfs1, Romo1, Scand1, Actr5, Sack1d, Gdap1l1, Fitm2, Gm14267, Ripor3, Gm14236, Gm20490, Ankrd60, Vapb, Stx16, Gnas, Zfp971, Cables2, Dido1, Mir124a-3, ENSMUSG00000098051,
Ppdpf, Fndc11, Zgpat, Arfrp1, Lime1, Impa1, Gm37979, Armc1, ENSMUSG00000048106, Gm43674, ENSMUSG00000085655, Il2, Abhd18, 5031434O11Rik, Gm38200, Setd7, Gm37526, Gm20750, Ufm1, Sucnr1, Gm34240, Pdcd10, Asic5, Gm43348, Tlr2,
Rps3a1, Gm37933, Etv3l, Sema4a, 1500004A13Rik, Ash1l, Dap3, Mir92b, Gm23723, Gm43712, Ints3, Snapin, S100a7a, Pi4kb, Gm16740, Golph3l, Gm42671, Gm43436, Plekho1, Gm22027, H3c13, Fcgr1, ENSMUSG00000097299, ENSMUSG00000097539, Acp6,
Gm43465, Mab21l3, Gm43242, Ngf, Bcl2l15, Phtf1, Phtf1os, ENSMUSG00000084653, Gm12502, Gstm4, Gm12523, Rnpc3, Cdc14a, Gm26358, Dnttip2, Gm43568, Pde5a, Arln, 4933405D12Rik, Usp53, Gm43011, Tifa, ENSMUSG00000105550, Lef1, Gbp7,
Gm38006, Ccn1, ENSMUSG00000077892, ENSMUSG00000105797, Adgrl4, Rabggtb, ENSMUSG00000065463, Gm43400, Lrriq3, Fpgt, Tmem68, Tgs1, ENSMUSG00000055216, Penk, ENSMUSG00000085996, Trp53inp1, Cdh17, Ripk2, Parail, Rngtt, Gm11934, Zfp292, Gm12371, Dcaf12, Gm26084,
Cd72, Arhgef39, ENSMUSG00000088892, Trim14, Gm16731, Tgfbr1, Zfp189, Mrpl50, Lexis1, ENSMUSG00000082613, Mir3095, Ugcg, Susd1, Akna, C630043F03Rik, Ifnb1, Gm13273, Gm13282, Gm13271, Gm49884, ENSMUSG00000052767, Gm37253, Elavl4, Atpaf1, Rad54l,
ENSMUSG00000094405, Tmem53, Armh1, St3gal3, Ccdc30, Ppcs, Zmynd12, Foxo6, ENSMUSG00000086443, Mir6398, Ndufs5, 4933427I04Rik, ENSMUSG00000086275, Fhl3, Lsm10, Eva1b, Tmem35b, Pum1, Ythdf2, Trnau1ap, Gpatch3, Arid1a, Gm29942, Crybg2, ENSMUSG00000081136,
ENSMUSG00000085823, Otud3, Gm52956, Sdhb, Fbxo42, Efhd2, Gm13059, Prdm2, Nppb, Fbxo44, Fbxo2, Pex14, Ube4b, Gpr153, Hes3, Rnf207, Pex10, Cfap74, Tnfrsf4, Isg15, Samd11, ENSMUSG00000111895, Steap2, Dbf4, Slc25a40,
Gm42686, Dmtf1, Sema3a, ENSMUSG00000106294, ENSMUSG00000095205, Slc4a2, Agap3, Kmt2c, Agbl5, Fndc4, Nsd2, Gm42867, 4930478P22Rik, Ablim2, Gm42936, Gm42507, ENSMUSG00000107193, Gm42711, Tapt1, Gm42984, Gm42981, Qdpr, Gm43176, Sepsecs, Fam114a1,
Mir574, Gm42725, Pds5a, Gm43279, Atp8a1, Gm5108, Gm43499, Tec, Lnx1, Gm42803, Cracd, ENSMUSG00000106282, Ppbp, Pf4, Odaph, G3bp2, Cnot6l, Sparcl1, Gm43855, Lrrc8d, ENSMUSG00000099061, Gm29464, Gm43759, Gm43336, Ssh1,
Fam222a, ENSMUSG00000086849, Rab35, 1110006O24Rik, Cit, Srrm4, Gm30657, Med13l, Gm43785, Gm16064, Tbx3, Oas1a, Trafd1, Gm42020, Pheta1, ENSMUSG00000104719, Rnf34, Ccdc62, Gm37415, Ddx55, Ncor2, Gm42992, Gm43372, Rhbdd2, Gm38082,
Srrt, ENSMUSG00000106435, ENSMUSG00000089783, Gm43645, Trappc14, 6330418K02Rik, Prkar1b, Sun1, Mrm2, Nudt1, Brat1, Gna12, Zfp12, BC030343, Usp42, Cdk8, Rasl11a, Gm24105, ENSMUSG00000105790, N4bp2l2, Stard13, ENSMUSG00000097321, Tfpi2, 4930528H21Rik, Gm37883,
Mdfic, Gm43029, Luc7l2, Slc37a3, Mkrn1, Gm10244, Agk, ENSMUSG00000102622, Trbd1, Rny3, Zfp282, Spmip4, Gm32479, Hoxa4, Hoxa9, ENSMUSG00000108060, Plekha8, Pyurf, Gm25726, Gprin3, Igkv14-111, Gm23346, Fabp1, Cd8b1, Smyd1,
Atoh8, Tmem150a, Vamp8, Dnah6, Gm15864, Gm44145, ENSMUSG00000079511, Ccdc142, Dctn1, Mthfd2, Zfp638, ENSMUSG00000088849, Gfpt1, Arhgap25, Gm44198, ENSMUSG00000108118, Cnbp, ENSMUSG00000107798, Hmces, Gm26636, Gm44430, Tpra1, Hdac11, ENSMUSG00000107558, ENSMUSG00000107458,
Gm44199, Atp2b2, ENSMUSG00000107704, Gm44206, Fxyd4, Csgalnact2, Bid, Pex26, Tuba8, Gm44148, Klrg1, Clec4a2, C1rb, Grcc10, Rnu7, ENSMUSG00000107761, ENSMUSG00000106843, Klrb1a, Cd69, Clec1a, Gm6590, Gm17088, Gm44238, Apold1, Gm36582
